WP528 Acetylcholine Synthesis
Homo sapiens, miEAA, miRWalk Pathways mature

microRNAs (12):
- hsa-miR-22-3p
- hsa-miR-21-5p
- hsa-miR-26a-5p
- hsa-miR-191-5p
- hsa-let-7b-5p
- hsa-miR-30b-5p
- hsa-miR-877-3p
- hsa-miR-26b-5p
- hsa-miR-326
- hsa-miR-124-3p
- hsa-miR-335-5p
- hsa-miR-130b-5p
